Organism: Drosophila melanogaster
Source: Gene Ontology annotations
Aspect: biological process
Evidence codes: IDA direct assay

Genes annotated directly (1):
- Stim (Stromal interaction molecule): involved in, IDA PMID:15866891

GO term: detection of calcium ion
The series of events in which a calcium ion stimulus is received by a cell and converted into a molecular signal.
Identifier: GO:0005513
Synonyms: Ca2+ ion detection; calcium ion detection; calcium ion sensing; detection of Ca2+ ion
Parent terms: is a detection of chemical stimulus; is a response to calcium ion
